Organism: Homo sapiens
Source: Enrichr library Rummagene signatures
Set type: gene sets mined from supplementary tables of open-access papers
Resource: https://rummagene.com/

Labelled down (347):
SULF1, ADAMTS12, CTSS, MAP1LC3A, CNTN3, BDKRB1, MAP1A, SPOCD1, LRRN4, ANXA10, SVEP1, VEPH1, ENG, CLIP3, CD200, ABI3BP, IGFBP5, NALF1, ANPEP, CACNA2D1, NID1, VCAN, CDH13, PAPPA, ARRDC4,
SAMD9L, CARD11, SSC5D, FBLN2, EPHA4, ITGA5, CCDC80, SYNC, NCAM1, OLR1, TMEM233, DCN, PTGIS, FN1, FBLIM1, ADTRP, TNFRSF10D, C1S, AKR1C2, DAB2, IL7R, IL1A, RND3, BNC2, FLRT2,
CEACAM7, IFITM3, ELL2, GSDME, SLC22A4, CTSO, TNFRSF10B, REC8, TRPA1, FAP, DSEL, HEG1, CXCL5, FGF5, MGAM, COL4A5, LAYN, SPOCK1, CLEC11A, SLC6A15, TRPS1, PDE10A, SLIT3, JAM3, COL4A6,
FLI1, SH3RF3, DCBLD1, COL5A1, CYBRD1, TMEM156, CEACAM6, COL8A1, ANXA8L1, DDR2, NRXN3, CDA, DZIP1, FBN2, AMPD3, GBP2, ANXA8, ABLIM3, CXCL1, BMP2, PRR9, PCDH7, SLC22A3, TIMP1, RGS4,
C1R, TLR2, FAH, CEACAM1, ZC3H12A, PSG9, FNDC4, POSTN, SP110, LTBP2, MXRA8, LUM, SOD2, SCG5, DKK3, PRKG1, CFH, RAC2, COL5A2, ARHGAP31, DNER, ITGA1, MME, SLC2A14, TMEM132B,
GBP3, FEZ1, HTR7, STC2, QSOX1, MMP2, FAM167A, PLXNB3, C1QTNF1, MSC, RCN3, HAS1, PID1, SLPI, SGK1, ZNF469, TFPI2, CARD6, VEGFC, ITGA4, CDH11, ABCA1, LRP1, PIEZO2, SERPING1,
DMD, CD82, PYHIN1, IGFBP7, PSG6, COL1A1, HSPG2, ZEB2, PRICKLE2, GBP1, GPC6, FBN1, SHC3, ADAMTS1, MRC2, PSG1, PXDN, SPARC, THBS2, ITGB3, ADAM12, FILIP1L, NR3C2, MAOA, KYNU,
NREP, TPM2, BEX1, CLMP, SRPX, ABAT, AKR1C3, MLPH, KLF9, AKR1C1, HSPB6, LPXN, SERPINB7, FGF2, MNDA, CREB3L1, QPCT, CD7, PLA2G4A, COL6A3, PLPP4, MYPN, ATP2B4, COL1A2, DIO2,
CRISPLD2, ESM1, IVL, IL33R, TRHDE, TENM3, COL6A1, CSF3, CPED1, THY1, IL1R1, ADAMTS2, MMP14, GLIPR1, LAMA4, COL3A1, S1PR1, GBE1, PSG7, CACNG8, S1PR3, CCL2, ADGRL4, ODAPH, CEACAM5,
TRANK1, PCDHGA12, WNK4, SDC2, SERPINB2, IL1B, RFTN1, PSG4, PTX3, AKR1C4, SLC16A7, IFITM2, TMEM154, PLAT, FGF1, HOXB2, COL12A1, SRGN, TNFRSF10A, ADAMTS9, EDA2R, SHROOM4, MARCKS, TNFRSF10C, ADGRF4,
VCAM1, EVC, TGFBI, BEX2, CCL20, CYP1B1, ALPK2, CDH2, NSG1, CTTNBP2, EPGN, SLC2A3, SLC16A2, IGFBP4, P4HA3, WNT5A, HTRA1, GABARAPL1, FGF7, NEGR1, XYLT1, NFKBIZ, CNRIP1, HSPB8, TMTC1,
ARHGAP24, DOK6, FBXL7, PDLIM4, LOX, VASN, SSTR1, GABARAPL3, TLR4, PDPN, KDR, CXCL2, PDCD1LG2, PSG3, INHBA, WIPI1, PDGFRA, GFPT2, ROBO1, CXCL3, PSG8, SERPINE1, NID2, TMEM47, MLLT11,
VNN1, GLRX, MYCT1, GYPC, KCTD12, AOX1, SLIT2, GREM1, CMKLR2, SERPINA9, TGFBR2, IRAK3, GABBR2, PRUNE2, EFEMP2, TUBA1A, DCLK1, MEDAG, TIPE3, C3, HSD11B1, ANGPTL4, FSTL1, TSC22D3, RGL1,
MMP3, TNC, CA12, PRAF2, KIAA1549L, KRT33A, ADAMTS6, GNG11, GASK1B, MMP1, SNAI2, TAGLN, ADAMTSL1, CALD1, COL4A1, APOL2, APOL1, IFFO1, CXCL6, POU2F2, PTGS2, DPYD

Gene list: PMC6355829-mmc6.xlsx-6 Common Down-Regulat In Tumor-Gene
Study: PMC6355829
